MP_ABSENT_FOREBRAIN
Mus musculus, MSigDB 2026.2.Mm, Mammalian Phenotype Ontology

absence of the anterior of the three primary divisions of the developing chordate brain or the corresponding part of the adult brain (in vertebrates, includes especially the cerebral hemispheres, the thalamus, and the hypothalamus and especially in higher vertebrates is the main control center for sensory and associative information processing, visceral functions, and voluntary motor functions)

Exact source: MP:0012136

Members (13):
Smad5, Axin1, Lhx1, Ptch1, Folr1, Npm1, Hhex, Rax, Ssbp3, Nodal, Pdpk1, Apc, Otx2
